# Signaling mediated by p38-alpha and p38-beta

Organism: Homo sapiens
Source: Harmonizome dataset PID Pathways
Set type: pathway
Association: protein-pathway associations from curated pathways
Measurement: association by literature curation

Genes (38):
- ATF1 (activating transcription factor 1)
- ATF2 (activating transcription factor 2)
- ATF6 (activating transcription factor 6)
- CEBPB (CCAAT enhancer binding protein beta)
- CREB1 (cAMP responsive element binding protein 1)
- CSNK2A1 (casein kinase 2 alpha 1)
- CSNK2A2 (casein kinase 2 alpha 2)
- CSNK2B (casein kinase 2 beta)
- DDIT3 (DNA damage inducible transcript 3)
- EIF4E (eukaryotic translation initiation factor 4E)
- EIF4EBP1 (eukaryotic translation initiation factor 4E binding protein 1)
- ELK4 (ETS transcription factor ELK4)
- ESR1 (estrogen receptor 1)
- GDI1 (GDP dissociation inhibitor 1)
- HBP1 (HMG-box transcription factor 1)
- HSPB1 (heat shock protein family B (small) member 1)
- JUN (Jun proto-oncogene, AP-1 transcription factor subunit)
- KRT19 (keratin 19)
- KRT8 (keratin 8)
- MAPK11 (mitogen-activated protein kinase 11)
- MAPK14 (mitogen-activated protein kinase 14)
- MAPKAPK2 (MAPK activated protein kinase 2)
- MAPKAPK3 (MAPK activated protein kinase 3)
- MAPKAPK5 (MAPK activated protein kinase 5)
- MEF2A (myocyte enhancer factor 2A)
- MEF2C (myocyte enhancer factor 2C)
- MITF (melanocyte inducing transcription factor)
- MKNK1 (MAPK interacting serine/threonine kinase 1)
- NOS2 (nitric oxide synthase 2)
- PLA2G4A (phospholipase A2 group IVA)
- PPARGC1A (PPARG coactivator 1 alpha)
- PTGS2 (prostaglandin-endoperoxide synthase 2)
- RAB5A (RAB5A, member RAS oncogene family)
- RPS6KA4 (ribosomal protein S6 kinase A4)
- RPS6KA5 (ribosomal protein S6 kinase A5)
- SLC9A1 (solute carrier family 9 member A1)
- TP53 (tumor protein p53)
- USF1 (upstream transcription factor 1)

Link: http://public.ndexbio.org/#/network/e9dd8c21-6195-11e5-8ac5-06603eb7f303
